GO term: pyruvate transport
Species: Gallus gallus
Database: Gene Ontology annotations
Description: The directed movement of pyruvate into, out of or within a cell, or between cells, by means of some agent such as a transporter or pore.
Identifier: GO:0006848
Parent terms: is a monocarboxylic acid transport
Child terms with annotated genes: pyruvate transmembrane transport (4)
Aspect: biological process
Evidence codes: IEA electronic annotation

Genes annotated directly (1):
- SLC5A8 (solute carrier family 5 member 8): involved in, IEA

Further genes annotated to more specific terms (4):
- MPC1L (mitochondrial pyruvate carrier 1-like)
- MPC2 (mitochondrial pyruvate carrier 2)
- SLC16A3 (solute carrier family 16 member 3)
- SLC16A7 (solute carrier family 16 member 7)
